# larval chordotonal neuron

Organism: Drosophila melanogaster
Source: FlyBase phenotype annotations (phenotypic class, or the anatomical structure affected)

Any larval neuron (FBbt:00001446) that has sensory dendrite in some chordotonal organ (FBbt:00005215).

Genes whose perturbation gives this phenotype (1):
- Dhc1 (Dynein heavy chain 1): Dhc1<1> PMID:33570705

Further genes annotated to more specific terms (25):
- hth (homothorax)
- NetA (Netrin-A)
- Ndg (Nidogen)
- S (Star)
- run (runt)
- spi (spitz)
- aop (anterior open)
- vvl (ventral veins lacking)
- Bgb (Big brother)
- ttk (tramtrack)
- insc (inscuteable)
- exd (extradenticle)
- Cirl (Calcium-independent receptor for alpha-latrotoxin)
- abd-A (abdominal A)
- cato (cousin of atonal)
- robo1 (roundabout 1)
- trn (tartan)
- pnt (pointed)
- spen (split ends)
- Ppt1 (Palmitoyl-protein thioesterase 1)
- Egfr (Epidermal growth factor receptor)
- stl (stall)
- robo2 (roundabout 2)
- gcm (glial cells missing)
- sli (slit)

Identifier: FBbt:00051425
Synonyms: larval ch neuron; larval scolopidial neuron
Parent terms: is a chordotonal neuron; is a larval mechanosensory neuron; is a larval PNS neuron
Child terms with annotated genes: dch3 neuron (1); larval prothoracic lch3 neuron (1); larval abdominal lch5 neuron (20); vch neuron (2); abdominal lch1 neuron (3)
